Organism: Homo sapiens
Source: Enrichr library DisGeNET
Set type: genes associated with a disease
Resource: https://www.disgenet.org

Genes (30):
BEST1, CYP3A4, DCAF17, DLX1, DLX2, DMD, FGF23, FGFR2, FLVCR1, GJA1, GREM1, HAND2, HOXA13, HOXD@, ITGA6, L1CAM, LMBR1, LRP5, LRP6, MASP1, PAX3, PRDX1, PRRX1, RECQL4, RIMS4,
SLC25A12, TBX5, TP63, TPM2, TWIST1

Set: Deformity of limb
